# UTP23

Organism: Homo sapiens
Source: Harmonizome dataset Pathway Commons Protein-Protein Interactions
Set type: interacting protein
Association: protein-protein associations from low-throughput or high-throughput protein-protein interaction data
Measurement: association by data aggregation

UTP23, small subunit (SSU) processome component, homolog (yeast).  (NCBI Entrez Gene Database, 84294)

Genes (352):
AIMP1, AIMP2, AKAP1, AKAP8, ALYREF, ANXA2, APP, ASPH, ATAD3A, ATP5F1A, ATP5F1C, ATP5F1D, ATP5PD, BCAS2, BCLAF1, BMS1, BYSL, C1QBP, CAPRIN1, CAVIN1, CAVIN3, CCDC86, CDC42, CDC5L, CIRBP,
CKAP4, CNP, CPSF1, CPSF2, CPSF6, CPSF7, CPT1A, CSTF3, CTCF, DAP3, DARS1, DAZAP1, DDOST, DDRGK1, DDX1, DDX17, DDX18, DDX21, DDX27, DDX28, DDX3X, DDX47, DDX5, DDX50, DDX54,
DDX56, DDX6, DHCR24, DHX15, DHX9, DKC1, DNAJC13, DNAJC9, DPY30, EFTUD2, EIF2S1, EIF2S3, EIF3A, EIF3C, EIF3E, ELAVL1, EMG1, EPB41L1, EPRS1, ESF1, ESYT1, ESYT2, EWSR1, EXOSC5, EXOSC6,
FAM120A, FAR1, FBL, FGFBP1, FIP1L1, FMR1, FUBP1, FUS, FXR1, G3BP1, G3BP2, GNL2, GNL3, GPATCH4, GRWD1, GTF3C1, GTF3C2, GTF3C4, GTF3C5, GTPBP10, H1-10, H1-5, H4C6, HACD3, HADHA,
HADHB, HARS2, HDLBP, HEXIM1, HNF4A, HNRNPA0, HNRNPA1, HNRNPA2B1, HNRNPA3, HNRNPAB, HNRNPC, HNRNPD, HNRNPDL, HNRNPF, HNRNPH1, HNRNPK, HNRNPL, HNRNPM, HNRNPR, HNRNPU, HNRNPUL2, HP1BP3, HPSE, HSPA1B, HSPA8,
HSPA9, IARS1, IGF2BP2, IGF2BP3, ILF2, ILF3, IQGAP1, KARS1, KCTD12, KHSRP, KPNA2, KPNB1, LAMA5, LARP1, LARP4, LARS1, LRPPRC, LRRC59, LYAR, MAGT1, MARK2, MARS1, MATR3, MCM3, MCM5,
MICU2, MOGS, MPHOSPH10, MRM1, MRPL12, MRPL15, MRPL18, MRPL40, MRPL41, MRPS12, MRPS14, MRPS15, MRPS17, MRPS18B, MRPS23, MRPS26, MRPS27, MRPS28, MRPS31, MRPS7, MRPS9, MTDH, MTREX, MYBBP1A, NAA38,
NAP1L1, NARS1, NAT10, NCAPD3, NIPSNAP1, NOA1, NOC2L, NOC3L, NOC4L, NOM1, NONO, NOP14, NOP16, NOP53, NOP56, NOP9, NRF1, NSUN2, NUCLEOLIN, NUDT21, PABPC1, PABPN1, PES1, PKP3, PLCD3,
PLK1, PLRG1, PNO1, PNPLA6, POLR1A, POLR1C, POLR1G, POLR2E, POLRMT, POP1, PPP1R10, PRKDC, PRMT1, PRPF19, PRPF3, PRPF4, PRPF6, PTBP1, PTCD3, PUF60, PUM3, PUS1, QARS, RARS1, RBM14,
RBM15, RBM19, RBM26, RBM3, RBM39, RBM42, RBMX, RPL10, RPL15, RPL17, RPL18, RPL19, RPL21, RPL22, RPL23, RPL23A, RPL24, RPL26, RPL26L1, RPL27, RPL27A, RPL3, RPL31, RPL32, RPL35,
RPL36, RPL38, RPL4, RPL5, RPL6, RPL7A, RPL8, RPLP2, RPN1, RPS10, RPS11, RPS12, RPS13, RPS14, RPS15, RPS15A, RPS17, RPS18, RPS2, RPS23, RPS24, RPS25, RPS26, RPS27, RPS28,
RPS29, RPS3, RPS3A, RPS4X, RPS6, RPS7, RPS8, RPS9, RPSA, RRP12, RSL1D1, RTCB, RTRAF, SART1, SDAD1, SERBP1, SF3B1, SF3B2, SF3B3, SFPQ, SGPL1, SLC1A3, SLC25A3, SLC27A2, SLC3A2,
SLIRP, SLTM, SNRNP200, SNRNP70, SNRPA1, SNRPB2, SNRPC, SNRPD1, SNRPD2, SNRPD3, SOX15, SREK1, SRP14, SRP9, SRPRB, SRSF11, SSR4, SYNCRIP, SYNE1, TAF15, TARDBP, TARS2, TFB2M, THRAP3, TIAL1,
TJP1, TOP1, TRIM28, TRMT112, TRMT6, TRMT61A, TSLIG3B, TSR1, TUBB, TUFM, U2AF2, UBA52, UBC, UFL1, USP10, USP39, UTP14A, UTP3, XRN2, YBX1, YBX3, ZC3H4, ZC3HAV1, ZCCHC3, ZFP91,
ZNF326, ZNF787

Link: http://www.ncbi.nlm.nih.gov/gene/84294
